Organism: Homo sapiens
Source: DisGeNET, all sources
Class: Sign or Symptom

Score 0.3 or more (1):
NUS1

Score 0.1 to 0.3 (79):
SLC6A3, PSEN1, L2HGDH, C9orf72, CDK4, CDKN2A, CDKN2B, LYST, CP, CYP27A1, DDB2, ELN, ERCC2, ERCC3, ERCC4, ERCC5, GBE1, GCDH, GRN, GTF2I, HPRT1, LIMK1, MAPT, MC1R, MGMT,
MITF, ATXN3, NAGA, NDUFA1, NOTCH3, PRDX1, SERPINI1, PLP1, HTRA1, RARS1, RFC2, ATXN1, ATXN7, TERT, VCP, CLIP2, XPA, XPC, BAP1, CTSF, SQSTM1, BAZ1B, GTF2IRD1, MICU1, TREX1,
ETHE1, ZFYVE26, FBXO7, ATXN10, POT1, MMACHC, CHMP2B, TBL2, UQCRQ, SPG21, ACTL6B, LIPT1, TREM2, TERF2IP, TMEM106B, CLN6, TBC1D24, ACD, NDUFAF5, ALG13, DCAF17, CTC1, OPA3, CLPB, SERAC1,
TMEM240, NDUFS7, BOLA3, SNORD118

Score below 0.1, mostly text-mined (36):
CYP2D6, PRL, DRD2, APOE, PANK2, COMT, ALB, ATP7B, ACE, DRD1, DRD3, FOSB, GH1, GNB1, HTR2A, IGF1, CYP4F3, LY6E, MAOA, MAOB, NEFM, NEFH, NEFL, PRNP, RGS2,
ATXN2, SLC16A2, TNF, INA, PPIG, TSHZ1, DEAF1, WDR45, TARDBP, TBK1, LOC107987479

Disease: Extrapyramidal sign
UMLS: C0234133
